# calcineurin-mediated signaling

Organism: Saccharomyces cerevisiae S288C
Source: Gene Ontology annotations
Aspect: biological process
Evidence codes: IBA biological aspect of ancestor; IEA electronic annotation; IMP mutant phenotype

Any intracellular signal transduction in which the signal is passed on within the cell by activation of a transcription factor as a consequence of dephosphorylation by Ca(2+)-activated calcineurin. The process begins with calcium-dependent activation of the phosphatase calcineurin. Calcineurin is a calcium- and calmodulin-dependent serine/threonine protein phosphatase with a conserved function in eukaryotic species from yeast to humans. In yeast and fungi, calcineurin regulates stress signaling and cell cycle, and sporulation and virulence in pathogenic fungi. In metazoans, calcineurin is involved in cell commitment, organogenesis and organ development and immune function of T-lymphocytes. By a conserved mechanism, calcineurin phosphatase activates fungal Crz1 and mammalian NFATc by dephosphorylation and translocation of these transcription factors to the nucleus to regulate gene expression.

Genes annotated directly (4):
- CMP2 (calcineurin catalytic subunit A): involved in, IEA; IBA
- CNA1 (calcineurin catalytic subunit A): involved in, IEA; IBA
- CNB1 (calcineurin regulatory subunit B): involved in, IBA
- YCX1 (Ycx1p): acts upstream of or within, IMP (occurs in endoplasmic reticulum) PMID:36965615; IMP (occurs in Golgi apparatus) PMID:36965615

Identifier: GO:0097720
Synonyms: calcineurin-mediated signalling
Parent terms: is a calcium-mediated signaling
